Pain, Burning
Homo sapiens, DisGeNET, all sources

UMLS: C0234230
Class: Sign or Symptom

Score 0.3 or more (49):
TRPV1, ADM, AKT1, ALB, AQP1, AVP, BDKRB1, BDKRB2, CACNA2D1, CNR1, COMT, CRH, CSF2, CSF3, DRD2, EDN1, GCH1, GRIN1, HCRT, HGF, NRG1, HOXD1, HRH1, HTR1A, HTR7,
IFNA2, IL1RN, IL2, KNG1, NPPA, NPPB, NPR1, NTSR1, OPRK1, OXT, PDYN, PENK, PNOC, POMC, SLC9A1, TAC1, TNF, TRH, VIP, TRPA1, HTR3B, PROKR1, PLCB1, DISC1

Score 0.1 to 0.3 (1):
- ABCB1 (ATP binding cassette subfamily B member 1)

Score below 0.1, mostly text-mined (6):
GLA, BDNF, GAP43, SCN9A, AZIN2, GADL1
